Organism: Homo sapiens
Source: Enrichr library Cancer Cell Line Encyclopedia
Set type: genes highly expressed in a cancer cell line relative to other lines
Resource: https://portals.broadinstitute.org/ccle/home

Genes (211):
CASQ2, C14orf39, PPEF1, CSRP3, ACTA1, KLHL41, CHRNB1, SLC38A4, TMEM88, PPFIA4, NNAT, EPHA7, ATP2A1, TNNC2, FNDC5, MEG3, AK5, SYNPO2L, STAC3, SYT6, LRRC17, MYL11, IP6K3, RAPSN, COL3A1,
FABP3, CASS4, LOC440173, NEB, NPTX2, NGFR, NKAIN4, ACTC1, CACNG1, JAM3, ENO3, PITX3, SCN5A, SEMA6B, PAX7, REEP1, MYO18B, PYGM, LMOD3, HJV, LOC100507244, SLC26A4, POPDC1, ASB5, SGCA,
PWWP3B, PSMD1, PRR32, MPP4, PRAC1, MAGEA10, LDB3, LOC100506725, MAGEL2, MAP2K1, SRPK3, CYYR1, TXLNB, EGFLAM, SOX8, FILIP1, MYOM3, MUSK, EDN3, MYL1, VGLL2, MYOG, CLCN5, CALN1, EBF3,
NES, TBX18, LAMA2, POPDC1-AS1, JSRP1, APOBEC2, TBC1D13, MSTN, LOC100507616, MYOZ2, ZNF474, FRMPD1, TNNT3, LOC440028, OLFML2B, DYSF, LOC400548, ZNF106, DMPK, ANGPTL1, MYH3, ZNF556, MYOZ1, ITGA7, SMPX,
MYH8, NRK, TCEAL7, MYL4, CDH15, TAL2, LINC01963, XIRP1, MYBPC1, TMEM178A, SGCD, HRC, TRIM55, POU4F1, PRAC2, MYH7, SPATA6, COL14A1, SAMD5, RGMB, EDNRA, CACNA1S, PKNOX2, ACTN2, SHD,
C8orf34, STYXL2, RBFOX1, C4orf54, TLL2, TNNT2, HSPB3, DUSP13B, VMO1, MAGEA11, AGTR2, COL15A1, PRKG1, RTN2, NPY, RYR1, GAS1, CCDC8, CACNA2D1, XIRP2, ARPP21, COL19A1, TBX15, SYNPO2, NCAM1,
ITGB1BP2, MLIP, TNNI1, CHRNA1, CAV3, CHRND, TTN, CHRNG, ACTN3, SLF2, SLC6A16, MEGF10, FITM1, UNC45B, ADAMTS5, GUCY1A2, M1, DNM3OS, DES, SCT, SPOCK3, KCNJ6, DRAXIN, LGR5, SLN,
PALM2AKAP2, LOC90499, MYBPH, LOC100506480, COX6A2, MYOD1, COL25A1, SNTG1, PGF, ALPK3, MYOM1, LINC00626, MAP3K7CL, SYPL2, PTH1R, CDON, SIX2, PTPRD, PDLIM3, CSMD1, SEPTIN4, SMYD1, KLHL40, CNTN3, SRL,
LOC158696, HTR2B, TRIL, RNF212, C1orf105, FAM225A, PVALB, PALMD, CKM, TPPP3, CCDC141

Gene set: RD SOFT TISSUE
